Organism: Homo sapiens
Source: Harmonizome dataset DISEASES Text-mining Gene-Disease Association Evidence Scores
Set type: disease
Association: gene-disease associations from automated text-mining of biomedical literature
Measurement: association by text-mining

Genes (7):
FOLH1, TP53, IGF1R, IGFBP3, FOS, BAX, CCND1

Set: lymph node cancer
A lymphatic system cancer that is located_in the lymph node. (Human Disease Ontology, DOID_10619)
